# pontocerebellar hypoplasia type 2A

Organism: Homo sapiens
Source: Rat Genome Database disease ontology annotations
Evidence codes: EXP inferred from experiment; IAGP association of genotype and phenotype

A severe pontocerebellar hypoplasia that is characterized by progressive microcephaly, chorea, epilepsy and hyperreflexia, has material basis in autosomal recessive inheritance of mutation in the TSEN54 gene.

Genes annotated directly (2):
- TSEN54 (tRNA splicing endonuclease subunit 54): EXP from CTD; IAGP from OMIM; IAGP from ClinVar PMID:18414213; 3 more
- VPS53 (VPS53 subunit of GARP complex): IAGP from ClinVar PMID:25741868

Identifier: DOID:0060267
Synonyms: PCH2A; pontocerebellar hypoplasia with progressive cerebral atrophy; Volendam neurodegenerative disease
Parent terms: is a autosomal recessive disease; is a pontocerebellar hypoplasia type 2
